# Narcolepsy

Organism: Homo sapiens
Source: Harmonizome dataset DisGeNET Gene-Disease Associations
Set type: disease
Association: gene-disease associations curated from genetic association studies
Measurement: genetic association by data aggregation from genome-wide association and other genetic association studies

A sleep disorder that involves an excessive urge to sleep at inappropriate times, such as while at work. (Human Disease Ontology, DOID_8986)

Genes (268):
EGFLAM, AGTR1, ITCH, TRIM9, SMUG1, FHIT, ZNF365, NDST3, FSTL5, TRIB2, ERI1, KLF12, PDE7B, SWAP70, PENK, EHMT1, DCDC2C, ACSS1, RNGTT, SUMF1, ASTN1, PSMB9, ITGA3, CCR3, NKAIN2,
PIK3AP1, LRRC7, MOG, FRY, CRP, SLC6A3, HLA-DPB1, CSF3, TAAR1, ABCC9, PTPRD, SERAC1, ADAMTSL3, PALLD, MCC, SFRP1, GH1, SERPINB5, DCHS1, ZYG11B, HLA-DQA1, NOTCH4, VAT1L, POLI, EDNRA,
QRFP, HLA-A, IFNA1, HTR2A, FAM3D, CLOCK, NRXN1, FAM171A1, SRGAP2, PPAN, TSBP1, CACNG2, HLA-DQB2, ANTXR2, MTUS2, FGF21, SUN5, FXN, LOC285423, DAP3, PDE4B, AGBL1, GAD2, ZGLP1, VAV1,
GNAO1, KALRN, IFNA17, MDGA2, PYROXD2, ATXN3, HLA-DRA, RIT2, GDNF, SALL4, HLA-DOB, LRRN1, ATG5, MAP3K7, NKAIN3, TIAM1, P2RX3, GRM5, VDR, PSMA5, IFNA13, FHOD3, CTNND2, SLC6A2, AKAP6,
REM1, GHRH, DPYD, TF, CHKB, IFNG, TNFSF4, GRM8, CILP, HCRTR2, CEP112, SOCS2, P2RX6, P2RX7, ATF6, LEP, TMEM131L, TCERG1, CXCL8, FOLR1, GLIS3, POLE, CD40LG, CTNNA2, CA10,
NFATC2, ZNF385D, EPM2A, P2RX5, ANO3, NOX4, MRPL24, COL14A1, DNMT1, P2RY1, STIM1, HCRTR1, TANC2, CPT1B, DPP6, PRKN, MAOA, BBS9, OXR1, VAV2, TRH, LYRM4, DLGAP1, GALNT14, PPARA,
BARX2, HLA-DRB4, BLMH, SLC18A2, SKOR1, NPFFR2, SLC17A5, NAA50, PDYN, UNC5D, RANGAP1, GRID1, PPAN-P2RY11, HCRT, TAP2, HLA-DQA2, MMP26, CDK8, SHKBP1, TAC1, PSG5, HS6ST3, CTSH, WDR48, PRCP,
SLC28A3, TENM2, ELMO1, GLP1R, RBM45, TNF, GABRG3, RAD50, CDKAL1, CENPC, TMEM108, EIF3G, TOGARAM2, ALKBH8, GCG, P2RX2, FRMPD2, HDAC9, CYB5B, H2AC6, TNFRSF1A, NOL4, P2RX4, MAGI1, CSMD3,
ATP2B2, FOXP2, HLA-DRB1, CCS, NUP37, CD200R1, HLA-DRB5, NXPH1, SERPING1, RBFOX1, CCDC68, SHC4, DENND3, C8orf34, FREM2, HDC, P2RX1, P2RY11, DNAH8, NFRKB, MX2, NT5DC1, TRA, HLA-DQB1, JPH1,
CIITA, SNX29, HINT3, RYR2, DPP10, FBXO15, DDAH1, TBL1XR1, COLGALT1, BTNL2, CCR1, GPC5, LRRC4C, BCR, P2RY2, MICAL2, PIK3IP1, TJP1, CATSPER4, SDK1, ASIC2, MRAS, KCNE4, PHF20, HLA-F,
DLGAP2, PLB1, JAKMIP2, SLC14A2, TNFRSF1B, HRH3, AK5, RBMS3, COMT, EPHB1, DYNC2LI1, TMEM132B, DHODH, UBXN2B, IFNA2, FGF10, TAP1, ABCG1

Link: https://www.disgenet.org/browser/0/1/0/C0027404
